Gene list: SG in midinferior temporal cortex
Species: Homo sapiens
Database: Harmonizome dataset Allen Brain Atlas Prenatal Human Brain Tissue Gene Expression Profiles
Set type: tissue
Association: gene-tissue associations by differential expression of gene across tissues
Measurement: gene expression by microarray

High expression (1643):
FBF1, KRTAP3-3, FAM177B, ZNF540, TMEM273, FAM25C, RNF148, PSCA, LINC01465, PIWIL3, ZNF444, APOBEC3A, AGAP9, CEACAM6, ZNF18, NEXN-AS1, CD1C, GVINP1, ST20, VOPP1, NAPSA, MMP23A, IL16, TXNDC15, LINC01558,
IRF1, ZC3H12D, DBIL5P, DORIP1, COXFA4L3, NAA40, LOC284648, ZKSCAN8P1, LOC338620, PIWIL2, LIN54, KRTAP11-1, TRIM40, LILRB2, GON4L, RXRA, FLJ30679, SYNGAP1, KRTAP3-1, CD300LF, CLEC7A, HUS1B, S100A9, ANTXR2, SIN3A,
APLNR, CCN4, ZNF557, CALML5, DNAJC5, APOL3, SLAMF7, PGBD2, IHO1, PER3, LSM1, YY1AP1, ZNF765, ADAMTS6, C3orf49, TECTB, STGC3, TLR6, NOD1, ZNF585B, TXLNA, HGSNAT, C22orf31, LINC00597, C9orf152,
ZBTB7B, CCL19, DRAM2, RPEL1, TCL1A, SEC13, P3H3, VENTX, SPNS3, VPS37B, SRPX2, ZBTB49, HSCB, SLPI, KRT4, IL18, DUOXA2, ANKRD52, CSRNP1, CNBD2, PGGHG, CHCHD2P6, EPSTI1, CCL8, SMG5,
KRTAP2-3, P2RX1, ITGA10, ACKR4, ZNF710, ADAM28, PDGFRB, TBC1D10C, LEAP2, CSF2RA, TAGAP, KLF16, HOGA1, ZNF28, REM2, LAMC3, SLC39A2, JPH1, ARSI, PILRB, RIPK3, LY6G5B, PRSS22, LOC100130171, FCGR2A,
ZNF79, LOC648987, CTSS, CCL14, THSD7A, PGPEP1L, COL6A2, ETV3, TPPP2, PRXL2C, ADPGK, HSPA12B, DUOX2, BST2, AMOT, EMP1, RCN3, ABCC13, UBE3B, ZFP36, LOC100133131, INTS1, SUSD3, EDN3, MTERF4,
DAZAP1, GPBAR1, S100A8, POLH, ERO1B, CST6, PCOLCE, CD48, ZDHHC5, PTPRB, MYH7B, PYM1, CA5A, KRI1, ENPP3, PTGS1, ITIH2, CD33, BIN3-IT1, MRPL43, FERMT3, IFNGR1, C1QA, SCO1, STX1B,
ADGRA2, S100A4, SELENOS, CXCL8, TMPRSS2, MATN2, STARD9, MYH11, SNRPB2, ZNF670, SYK, SFXN2, SPP1, LTB, NCF2, TLR7, SP100, AGT, KRTAP13-1, LINC00689, ZNF549, GANC, TRAPPC2, COL6A1, KCNK5,
TRABD2A, AGR2, RCOR1, S100A12, SLC7A7, VEGFD, HAVCR2, AEBP1, IGFBP1, TPK1, ASPN, LOC100129917, MX1, SCD, RRBP1, MARCO, SLF2, CPZ, FMOD, PHKG1, CARD6, UBR1, IL6R, LOC391322, KERA,
NCAM1, NRROS, NR1H4, ZNF174, LILRB5, SLCO5A1, ERP27, AIF1, OLFML3, LBH, PTPN6, PLA2G7, LRRK1, C1S, RBP7, PRELP, CHIT1, SLC35F6, UCMA, PNLDC1, LILRP2, CCR2, USP49, LRCH2, FCGR1BP,
BEST1, ZNF213, RPL13AP3, MYLK2, PRKCA, DCAF12, CHRNE, OLR1, FLJ31715, MATN4, ACRBP, ARHGAP9, MRGPRF, SLC13A4, COL13A1, BIN2, LINC01249, TBX6, OR2A20P, EME2, ID3, RFESD, GAS2, PHF8, COL5A1,
KLHL6, CNTD1, LOC100130938, IL15RA, RGPD8, HNRNPUL2, PARVG, CCL4, HERPUD1, WNT2B, COL18A1, PROCR, CD37, ERCC6, LOC100132705, CCL2, SCUBE3, CMKLR1, FBXO2, CASP5, WNK4, ITPRID2, LRRC32, TMEM184A, TENT5C,
TNN, RHCE, ARL11, VWF, TPST1, P2RX4, TAF12, LOC100129484, CRCT1, RBMXL2, CD84, CD14, NPL, ECE1, FAM124B, UAP1L1, RGS10, F10, TRMT13, SERPIND1, GZMB, ITGAX, CSTL1, TREM2, C1QTNF7,
C16orf89, SLC28A3, HLA-DMB, FOLR2, CD34, SLFNL1, ACSL5, PLOD1, SLC6A20, TNFSF10, EGFL8, LOC401805, PTPN11, CD180, CX3CR1, FLJ33534, RNASE1, RNASET2, EVI2B, IFITM3, DUSP1, HLA-DMA, MT4, F3, C3AR1,
USH1C, AMY2A, PILRA, VWA2, COBLL1, CFB, AAK1, WDR91, ACTA2, PDE4DIP, PCDHGB2, NANOGP1, ATP6V1G1, TMEM79, C3orf36, COL1A1, CRYBA4, TNFRSF1A, CASP4, ZKSCAN7, TIMP2, SMYD4, PTGDS, XAF1, MRC1,
TLR4, ZNF563, TRIM38, SRPX, TFCP2L1, INA, PIGW, NR4A1, SLC22A6, NR2C2, EMILIN1, FOS, GDF15, SIGLEC11, SEPTIN9, ZBTB25, SIDT1, TMC6, SEMA3G, UNC5B, COL3A1, HIVEP1, ANKRD13C-DT, CTAGE6, IL17B,
IFI30, CYP1B1, SIGLEC1, ARHGAP45, KRT35, TMEM144, AKAP3, CD68, GAA, LOXL2, TMEM132C, PIGO, RYR1, TYROBP, STX16, CYTH4, MR1, LRRFIP1, GLYCTK, STOML3, CD28, COL15A1, CH25H, VAMP5, SLC2A9,
RABGAP1L, FCGRT, YOD1, CPED1, LOC145837, APOC1, SMIM10, LRRC39, GPR171, C1QC, SMAGP, TACSTD2, MYCT1, CXCL2, CRYGN, HBB, SLC26A10P, G6PD, ZNF426, ITLN1, CARD16, PLD4, SLC6A13, LILRB3, TIPE2,
MS4A15, C4A, IL17RD, IL3RA, ABCA4, CES1, LOC653513, C19orf38, TM4SF1, SMAD6, RBM14, TWIST1, MSR1, REXO1L1P, VEGFC, CTSK, TEP1, SLC25A37, RNF139, CCDC157, FLJ37201, S100A11, RAVER1, EGFLAM, GIMAP1,
CFH, C2CD4B, TNFAIP8, ERF, CARD17P, HPGDS, ITIH5, LYVE1, ITGB2, RAD23B, RBM18, HPSE, CTAGE4, STRADA, GGT5, BRWD3, IFI16, CXCL12, ENTPD1, OSR1, CFHR3, ECSCR, PSMB9, AMY1B, TWIST2,
SULT1E1, PRRX1, SLC15A3, GIMAP8, FOXF1, ST8SIA5, CTSC, HMOX1, MUSTN1, VSIG4, P2RY14, LST1, TBX15, IFITM1, MYOC, OSCAR, LOC100289230, FOXC1, SUPT7L, LAMC1, JUNB, KRT8P45, GIMAP5, ABCA9, ORM1,
KCNMB3, CFHR5, NUP160, SERPINB1, RHBDF2, OAS1, OTUD3, AOC3, MAN2C1, MFAP3L, ZNF577, HERC2P2, ATF3, GPNMB, AHSP, ADAP2, HIC1, HTRA3, COG7, KIAA1210, LUM, LIPA, LAMA2, CD248, GMFG,
PAPSS2, IL13RA1, SULT1C2, OMD, SLC4A1, ACP5, ZNF532, HCG9, CSF1R, MSX1, RNASE10, LOC554206, C1QTNF6, SELPLG, IFITM2, CPA3, DSP, SLC34A2, MYOF, C2, CFI, BMP6, STX7, SYNPO, SCARB2,
EOGT, DNASE1L3, MS4A7, COL7A1, RFX5, MIR155HG, CCDC17, CCDC136, MAP2K3, C11orf21, FAM78A, ALX3, CD53, DISP1, ADORA3, F13A1, MAGEB1, ITGA11, GPER1, TOR4A, LRRC1, IL11RA, JAG1, SNED1, SLCO2B1,
ALAS2, CNPY2, CLEC4E, MYADML, BRI3, FBN1, OGN, PRND, OPN5, OLFML2A, HBM, LOC729305, ASIP, MMP14, BCL6B, PAFAH1B2, OR2A9P, GPX2, LY86, CRKL, ANKHD1, EHD2, SCARF1, SAMSN1, NVL,
ARHGEF7, GPR34, MCMBP, PDZK1, LY96, CHMP4A, TNS3, EMILIN2, IL6, FLJ25758, MIA3, SPRR1A, C11orf52, LOC100270746, HBA1, LITATS1, HCLS1, BPI, TRIM34, BCL2L2, LSM14A, CCL13, DPT, DNAJC5B, LOC646548,
COPZ2, MAP3K13, RPL11, OR2T27, C11orf58, HEMK1, GIPC2, DCUN1D4, OR10G8, TCN2, CXCL16, COL4A1, ALPI, CARMN, ZNF14, APOL4, ALOX5AP, PTMA, CD163, ALG10, MXRA5, EPB42, TRAF2, LRRC74B, PCNX1,
RANBP3L, SENP1, FKBP11, CYBB, RUBCNL, OTUD7B, PCDH18, ANP32D, DSCR10, TBX18, HBA2, CASP1, ARHGEF5, COL1A2, ARHGAP29, FBXW11, ALDH18A1, GEMIN5, OR4D5, MOCS1, GPR45, NCF1C, HDAC10, PDZK1IP1, FAM228B,
CARD14, CHCHD2, FSIP2, UTP15, TTN, ZNF431, ASB9, ACSBG1, LOC644083, SLAMF1, CYP4F8, COLEC12, L3MBTL4, ZNF782, FOXL2, FXYD2, NGFR, C7, STT3A, AIMP1, MOB1B, LAT2, ALG5, MGP, CD209,
SP140, OR1L6, LCAT, LSP1, NR3C2, B3GNT5, EIF1, TEX14, ST6GALNAC1, CEMIP, MS4A6A, SWI5, TFDP1, SCGN, MUC21, PXDN, TIE1, ZNF480, CLEC4A, CA5B, LAMB1, TRIP4, SPTA1, PGA3, ARHGDIB,
LPAR5, COLEC11, LAPTM5, PTPRC, FBLN2, PRKAA1, S100P, ADGRF5, MBD3, MERTK, CRTC2, PLXDC2, SQOR, ENOSF1, UQCC4, SPX, FCGR3A, SPATA9, FOSB, CD5L, KLK1, PELO, GIMAP7, MRAP, PTX4,
GZMA, PTBP1, SLAIN1, POLD4, GPD1, TSHZ1, GYPC, ICAM1, SFRP2, APOC2, ANP32CP, GDPD3, LMNA, SLC37A2, HLA-DRA, CATIP, APOL6, GPIHBP1, NAPSB, SLC38A4, DAB2, CGNL1, CHST11, KRT9, TNFRSF10D,
P3H1, RIPOR2, LOC100190986, PRMT9, ZBTB44, PXDC1, PLCG2, RNASE6, RAC2, PRINS, EMCN, H19, RAB27A, APOC4, LEPR, ZNF182, NKG7, LINC00667, PDIA5, CLEC14A, UGT2B28, G3BP1, VNN2, DCN, DENND6A,
NID2, LPAR1, SLC52A3, RRAS, SPAG1, POFUT2, GYPA, TFEC, CLDN8, ADD1, ZNF599, DCLRE1C, MPP1, HBG1, GUCY2F, CD93, ZMPSTE24, HHEX, IFI44L, GRAP, SSR1, NXF2, PPP1R1C, FLI1, PLEKHG7,
NCF1, JOSD1, MS4A3, TRAM1, MILR1, MS4A4A, ZCCHC9, TMC8, PROS1, DAP3, TGFBR3, UBE3C, CYP27B1, SNRPD3, CD300C, MSX2, CAVIN2, ITGA1, SAT2, C3, STAT6, SFPQ, ZNF300P1, RNF8, KCNRG,
RPL23AP32, FOXF2, ALKBH3, ACP3, H3-5, SPRR3, PAMR1, MRPS22, EVI2A, RHPN2, RGS18, PCDH12, SIL1, GADD45B, EDNRA, SEC24A, SLC25A43, KHDC4, LAMA4, NCF4, HBZ, ATP2A1, PPP1R14A, GPX7, SLC35A2,
ECM1, CCDC192, ASF1A, MFAP4, UGT2B7, SELE, GIMAP2, UGT2B10, ZCWPW1, BTN2A3P, RFX3, TUBB1, FKBP6, KLRB1, HLA-J, CYTH3, CTAGE9, TSSK6, LINC02381, ZNF154, UGT2B17, LUZP4, DLC1, IL1RN, ZNF155,
ORMDL2, LOC100128108, ADAM12, ZNF443, LOC653653, NUDT16, RNF185, BET1, ZNF664, ZSCAN16, GIMAP4, SRGN, TMEM263, CNGA3, PF4, CETP, ITIH3, DAPP1, RBPMS, RSRC2, ALDH1A1, POLR2J4, DENND2D, MNDA, CTSH,
IQCF6, P2RY8, NPC2, ALDH1A2, DEFA3, FRMD6, CRYBB1, METTL15, SYPL2, CIRBP, PSMB10, PHACTR4, PLEK2, CCDC154, ZNF843, TMEM150A, BMP3, EVC2, DDX31, KRT27, IL4R, SGCD, LCN2, STMP1, PNMA2,
EDEM2, MTIF3, KRT1, HEY2, BMS1P20, GMEB1, ZSWIM5, FNDC1, LOC100288315, PKD2L2, FOLR3, FRG1, ADARB2, TMEM131L, ZNF252P-AS1, TBX1, EVA1A, TSC22D4, ARHGEF35, POLR2G, STING1, IRAG1, CCL3, FGFBP2, TTC4,
CD52, SMG7, NCBP2, L1CAM, EFCC1, INTS6L, USHBP1, ZNF660, CDC42BPB, XAB2, IGFBP4, HDAC7, TAMALIN, ARHGAP25, CD86, ZNF326, COL4A2, ZNF417, NSD1, IFT43, DYNLT1, ODR4, MDFIC, USP33, A2M,
HRCT1, FCF1, ATG2B, LOC442113, ICAM2, CD109, PIEZO1, DGCR2, PPP6C, ADAMTS14, ATOH8, FLNC, RNF111, SOD3, TPM2, NUDT9, SP8, A4GALT, DDX10P2, CALML4, BRAF, MYLK, MYOM1, ICAM3, TNFRSF14,
CCR1, PDIA4, TBXAS1, USP36, CCDC88B, ARHGAP30, TGFBI, HNRNPH3, RAD50, NOP14-AS1, ZNF500, CCDC159, TNFRSF11B, CMTM7, ASGR2, PPIB, ZNF175, B3GALNT2, ECM2, RHOD, GPR65, SLC43A2, LAG3, CLK3, CD74,
ELK4, ZNF785, AP3B1, TBX3, CD36, DHRS4L1, PLAC8, MMRN1, TSPEAR, CASP8, RPE, PECAM1, TDRP, KRT39, CEBPA, MAN2A2, CD59, GLB1, XRN1, LAPTM4A, RRN3P2, SLC14A1, IKBKB, SPON2, SLC16A13,
BMP5, MMP21, HEMGN, TOP3A, CYP11A1, HLA-E, CCDC102A, FGD2, DPM1, FMO5, CCDC88A, CLDN5, MSANTD2, ASB7, LOC283701, NID1, SFMBT2, KRTAP2-1, TCEA3, ESYT2, FLNB, SLC38A5, HM13, CD40, FLVCR2,
PAPLN, THSD4, BCL2A1, NLRC4, EIF3I, KAZALD1, ZNF555, STAB1, C20orf96, MPST, ZSWIM1, APOBEC3F, ABCA11P, ELOVL3, KRTAP3-2, CLRN3, PDSS2, EIF4EBP2, HCK, C1QB, CEMIP2, IL10, SLC6A4, TRIM64B, ANXA13,
ALDH1L2, EIF4E2, PLEK, ATXN7, SPARC, LAIR1, ERCC3, POGZ, KCNK6, DLST, BAG4, FBXW4P1, DNAJC17, LCTL, ACKR3, NPFFR1, OAS2, TYMP, HMGB3P22, HLA-C, PGM5-AS1, KCTD10, CTAGE11P, ABCG2, TCP11,
PTCH1, SOX2-OT, EMC8, SFTA1P, BMS1P1, FABP4, AGAP4, TMEM59, TPM1, YME1L1, SLC9A3-OT1, MAMDC2, OSMR, PLGLB2, ZNF791, ATRN, IGSF6, MRPL36, SIX1, CATSPER2, ANXA4, HVCN1, MZB1, SPHK1, LCN8,
IMPG2, MOB3A, POLR2J, DRAM1, ZNF709, PLGLB1, FGF23, PLAC9, TTLL5, KLF1, SLC8B1, STX19, HLA-G, FRAT1, BLVRB, FGR, IGF2, MAF, UFD1, PLBD1, FKBP10, CNN2, SMCO2, PEAR1, ZNF880,
ACCS, SOX17, PDSS1, CRIPTO, FN1, CTBS, ZNF536, RAB7B, C9orf43, CBX3, H3-4, SLC2A1, ADGRF5P2, GPR146, HBE1, RAB3IL1, MTSS1, RTL10, ERG, MYL12A, LRRN4CL, KIAA2013, SSX3, AHNAK, WNK1,
H2AJ, CACNA1F, TPCN1, SLC50A1, ZNF600, GNG11, IL32, DNMT3B, COL12A1, ZNF260, CCDC68, GZMK, ATF5, LGALS9C, NDUFB10, POC1B, GPX8, CLASRP, ROR2, LYL1, ANKRD44, SPINK5, HMGB3P30, RNF152, OR10H1,
CAVIN1, NUPR1, TMEM92, RASAL3, RBM41, OS9, PHLDB2, ADAMTSL4, DDX6, KASH5, SLC16A4, LOC644006, JUN, FOXD2, ARX, ERVW-1, STAG3, MSRB3, SORT1, TCP11L2, HOXC6, TMUB2, BAZ1B, GPBP1L1, CRYAB,
SPATA6, TXNDC5, FURIN, CDV3, KHDRBS1, SASH3, DDX11L5, SUPT4H1, MEOX2, AGAP11, ITPRIPL2, HIGD1B, ADRB2, LYPD4, FOXA2, ARMH1, LY75, STH, YES1, OR2A1, HELB, ACTG2, GALNT4, INVS, POLR2M,
ST6GALNAC3, PCDHGA3, PDLIM2, UEVLD, IFITM4P, EPB41L4B, NFE2, RBM39, RGS1, TRPC2, DYRK1B, DEF6, RNF43, BEST3, TRIM41, ANKRD13A, ELP6, ANKRD23, AOAH, PYCARD, PLCL1, TTYH2, ATAT1, OSGIN2, NXPH4,
LILRB4, UBAC2-AS1, DHRS9, PEX10, ERBB4, TFPI2, CTHRC1, HMGB3P27, MYL4, RBM43, ARHGEF28, HMSD, EFNA2, EPM2AIP1, HLA-F, DYSF, TSG101, LAMA1, FCGR3B, ORMDL1, SUMO3, MYO3B, TOMM20P4, CSTB, GGTA1P,
DSC3, WFIKKN2, SERPINH1, CYP3A7, RGN, PIWIL4, BHMT2, LRRC17, TMEM88, SOX7, RDH5, AGA, GOLPH3, LILRA3, RRP1B, ST3GAL4, COG2, PREX2, KCNE3, FAS, PPP1R3B, SSMEM1, GM2A, ITGB4, PLAAT4,
BOK, ZNF493, ATOSA, PGM5, SLC22A13, PLB1, EFCAB13, PZP, RETN, IL10RA, ALDH1A3, PDE6A, HLA-DPA1, PDLIM1, CECR2, VAMP8, SHE, UBIAD1, DNAJB11, H3P6, SH2D1A, FPR1, TNFRSF10C, CXCR4, FLACC1,
FBLN5, ZNF429, TMEM40, AGFG2, BLNK, NRIP3, STIMATE, CDK19, RAB13, BATF, SCARA5, FCN1, PI16, FXYD1, KRTAP19-2, ARID3A, HMGN5, KRTAP1-4, PRPS1L1, MED30, LOXL4, AP1S2, PCBP1-AS1, CD300A, PAIP2,
FECH, ANKRD16, RAB25, TXNDC2, ID1, CLIC4, OLFM4, PLA2G4A, KLRF1, ATAD1, UBE2J1, PRCP, H4C11, RAB20, EPHA5, TIMD4, STAT3, PLN, OR51M1, MTLN, PPP2R1B, ZNF135, C15orf62, ZNF99, MDM4,
STAT5B, BMS1P12, HLA-L, ANP32A, MFNG, ZGRF1, CDC42EP5, ARHGEF1, ESAM, MPLKIP, GPN2, PIP5K1B, ALPK2, MGC16275, NOP9, CXCL1, FLNA, MRPL9, DMC1, CRABP2, ATL2, ERLIN2, H4C12, PPP4R2, VPS37A,
MX2, SLC38A11, MAMSTR, AKAP9, NKD1, TMEM176B, GAB3, LOC100130357, FYB1, MUC20, C4orf33, SCPEP1, CDK2AP1, FKBP7, CLCN2, B2M, KIAA1755, P4HA3, CCDC89, OSGIN1, ZNF318, FGFR3, SCML1, GARIN1B, SULT1B1,
RIN2, ZNF625, DNMT3L, TSNARE1, ZNF561, FLJ44635, HLA-K, TAGLN, TASL, EPB41L4A-AS2, TICAM2, SVIL, PCDHGC3, SLC39A8, APOBEC3B, GJA9, CCL5, ZNF788P, NXF5, KIF7, PDE9A, FAM193B, MOB3C, MTURN, FXYD5,
XPNPEP2, GJC3, COL4A6, CMTM3, KLF2, FAM25A, FRZB, NCR1, ZKSCAN5, DIP2B, AFAP1-AS1, TGFB3, RBMY1A3P, MRPS10, PDCL2, EIF5, TAF15, SLC40A1, LGALS12, GLUL, ANP32BP1, RAB5A, CUX1, SAMD9, TDP1,
LOC730183, ZNF92, ACSF3, ATP2A3, MSX2P1, ABI1, FHIP2A, ANGPTL4, C1QTNF3, IL23A, PTPN21, ELN, PCF11, ATXN2L, HMGB3P6, SOCS6, MOSPD1, PTPRR, FAM107A, ZNF248, DDX52, AGMO, MPHOSPH10, EXOSC6, LONRF3,
LGMN, AFMID, OR1S2, ZC3H6, CALD1, TTC39B, BLTP3B, TPT1P4, PKD1, GTSF1, MED20, DEPP1, GPALPP1, CLP1, TCHP, TMEM217, SNX5, GALT, FBXL20, RASEF, GABPB1-AS1, IFI44, NLRC3, ZNF460, GYPB,
CDH5, OTUD1, HMGB3P24, NKAPP1, TMF1, E2F4, DDX19A, ZNF559, SDF2L1, DNMT3A, TBC1D3F, VCL, SPDYE2B, ARHGAP10, XIRP2, MED18, PLAC1, NDNF
